# increased circulating alanine transaminase level

Organism: Rattus norvegicus
Source: Rat Genome Database, Mammalian Phenotype annotations

increased concentration in the blood of the enzyme which transfers amino groups from l-alanine to 2 ketoglutarate, or the reverse (from l-glutamate to pyruvate); serum concentration is increased in viral hepatitis and myocardial infarction

Genes whose perturbation gives this phenotype (4):
- Atp7b (ATPase copper transporting beta): PMID:17303181
- Lepr (leptin receptor): PMID:23154293; PMID:27225180
- P2ry2 (purinergic receptor P2Y2): PMID:19155635
- Ren (renin): PMID:21242461

Identifier: MP:0002941
Synonyms: elevated circulating alanine transaminase level
Parent terms: is a abnormal circulating alanine transaminase level; is a increased circulating enzyme level
